TBC1D15 (Homo sapiens): relations recorded in curated interaction databases

TBC1D15 interacts with ABHD14A (BioGRID) [PMID 33961781]; AKAP1 (BioGRID) [PMID 34079125]; ALDH3A2 (IntAct/BioGRID) [PMID 26186194, 28514442, 33961781]; ARFIP1 (BioGRID) [PMID 22863883]; ATF6B (IntAct/BioGRID) [PMID 28514442, 33961781]; ATP6V1C1 (BioGRID) [PMID 22863883]; BET1 (BioGRID) [PMID 33961781]; BRINP2 (BioGRID) [PMID 33961781]; BTNL9 (BioGRID) [PMID 33961781]; C5AR1 (BioGRID) [PMID 33961781]; C9orf78 (BioGRID) [PMID 35241646]; CALCOCO1 (IntAct/BioGRID) [PMID 25416956]; CAMLG (IntAct/BioGRID) [PMID 28514442, 33961781]; CAPZB (BioGRID) [PMID 35271311]; CCDC121 (IntAct/BioGRID) [PMID 26186194, 28514442, 33961781]; CCDC8 (BioGRID) [PMID 24711643]; CCNF (BioGRID) [PMID 36114006]; CCNH (IntAct/BioGRID) [PMID 26186194, 28514442, 33961781]; CDC25B (BioGRID) [PMID 28675297]; CEP63 (IntAct/BioGRID) [PMID 21516116, 25416956, 26638075, 32296183]; CFTR (IntAct/BioGRID) [PMID 26618866, 36012204]; CLEC16A (BioGRID) [PMID 36538041]; CLEC4M (BioGRID) [PMID 33961781]; COMTD1 (BioGRID) [PMID 33961781]; COPS5 (BioGRID) [PMID 31950832].
TBC1D15 interacts with CUL2 (IntAct/BioGRID) [PMID 21145461]; CUL3 (BioGRID) [PMID 35563538]; CYS1 (BioGRID) [PMID 33961781]; DCAF11 (BioGRID) [PMID 37689310]; DGCR2 (BioGRID) [PMID 33961781]; DISC1 (IntAct) [PMID 31413325]; DLK1 (BioGRID) [PMID 26186194]; DNAJB13 (BioGRID) [PMID 33957083]; DNAJC9 (BioGRID) [PMID 33957083]; DNM1 (IntAct/BioGRID) [PMID 28514442, 33961781]; DNM1L (BioGRID) [PMID 22863883]; DNM2 (IntAct/BioGRID) [PMID 28514442, 33961781]; DNM3 (BioGRID) [PMID 33961781]; E2F4 (BioGRID) [PMID 35253629]; EEF1AKMT3 (BioGRID) [PMID 33961781]; EGLN3 (BioGRID) [PMID 26972000]; ENTREP1 (IntAct/BioGRID) [PMID 26186194, 28514442, 33961781]; F2RL1 (BioGRID) [PMID 33961781]; FIS1 (BioGRID) [PMID 23077178, 32877691, 33961781]; FLOT2 (IntAct/BioGRID) [PMID 26186194, 28514442, 33961781]; FXYD3 (BioGRID) [PMID 33961781]; GABARAP (IntAct/BioGRID) [PMID 20562859]; GABARAPL1 (IntAct) [PMID 20562859]; GABARAPL2 (IntAct) [PMID 20562859]; GBF1 (BioGRID) [PMID 31519766].
TBC1D15 interacts with GCGR (BioGRID) [PMID 33961781]; GCNT3 (BioGRID) [PMID 33961781]; GPR17 (BioGRID) [PMID 33961781]; GPR45 (BioGRID) [PMID 33961781]; GRAMD4 (IntAct/BioGRID) [PMID 28514442, 33961781]; HAUS1 (BioGRID) [PMID 33961781]; HDAC1 (BioGRID) [PMID 34709266]; HNF4A (BIND) [PMID 14988562]; HSCB (IntAct/BioGRID) [PMID 28380382]; HTR2C (IntAct/BioGRID) [PMID 28514442, 33961781]; IDE (BioGRID) [PMID 22863883]; KDM1A (BioGRID) [PMID 34709266]; KIF14 (BioGRID) [PMID 31586073]; KIF22 (IntAct/BioGRID) [PMID 28514442, 33961781]; LGALS9 (BioGRID) [PMID 31995728]; LMBR1L (BioGRID) [PMID 31073040]; LPAR2 (BioGRID) [PMID 33961781]; LRTM2 (BioGRID) [PMID 33961781]; MAP1LC3B (IntAct/BioGRID) [PMID 20562859, 33545068]; MAP1LC3C (IntAct) [PMID 20562859]; MEPCE (BioGRID) [PMID 17643375]; MIB1 (BioGRID) [PMID 31462741]; MLNR (BioGRID) [PMID 33961781]; MRS2 (IntAct/BioGRID) [PMID 28514442, 33961781]; MYO9A (BioGRID) [PMID 33961781].
TBC1D15 interacts with NBR1 (BioGRID) [PMID 33545068]; NEDD8 (IntAct/BioGRID) [PMID 21145461]; NHLRC2 (BioGRID) [PMID 31594818]; NPAS1 (BioGRID) [PMID 33961781]; NTRK1 (BioGRID) [PMID 25921289]; OPTN (IntAct/BioGRID) [PMID 25416956, 31723608, 32296183, 32814053, 33545068]; P2RY6 (IntAct/BioGRID) [PMID 30833792]; PACC1 (IntAct/BioGRID) [PMID 28514442, 33961781]; PDPK1 (IntAct/BioGRID) [PMID 31980649]; PHF21A (BioGRID) [PMID 34709266]; PLEKHA4 (BioGRID) [PMID 31091453]; PLSCR4 (BioGRID) [PMID 33961781]; PNKD (IntAct/BioGRID) [PMID 26186194, 28514442]; PRKN (BioGRID) [PMID 23503661, 35509820]; PRNP (BioGRID) [PMID 36543142]; PSG8 (BioGRID) [PMID 33961781]; PSMG3 (BioGRID) [PMID 22863883]; PTGER3 (BioGRID) [PMID 26186194]; PTP4A3 (IntAct) [PMID 17353931]; PTPN1 (BioGRID) [PMID 27432908]; PTPRM (BioGRID) [PMID 28675297]; PTPRN (BioGRID) [PMID 27432908]; RAB25 (BioGRID) [PMID 37232246]; RAB5A (BioGRID) [PMID 16923123]; RAB5B (BioGRID) [PMID 16923123].
TBC1D15 interacts with RAB5C (BioGRID) [PMID 16923123]; RAB7A (BioGRID) [PMID 34432599]; RAB8A (IntAct) [PMID 26824392]; RCOR1 (BioGRID) [PMID 34709266]; RNF4 (BioGRID) [PMID 29180619]; RPS16 (BioGRID) [PMID 33961781]; S1PR1 (BioGRID) [PMID 33961781]; S1PR4 (BioGRID) [PMID 33961781]; SHMT2 (BioGRID) [PMID 22863883]; SLC16A11 (IntAct) [PMID 28666119]; SLC30A9 (IntAct/BioGRID) [PMID 28514442, 33961781]; SNX2 (BioGRID) [PMID 22863883]; SOHLH1 (BioGRID) [PMID 33961781]; SPINT2 (IntAct/BioGRID) [PMID 26186194, 28514442, 33961781]; SQSTM1 (BioGRID) [PMID 33545068]; ST3GAL4 (IntAct/BioGRID) [PMID 26186194, 28514442]; STAT3 (BioGRID) [PMID 22863883]; STAU1 (BioGRID) [PMID 30948266]; STIP1 (BioGRID) [PMID 33239621]; STX12 (IntAct/BioGRID) [PMID 26186194, 28514442, 33961781]; TACSTD2 (BioGRID) [PMID 33961781]; TAX1BP1 (IntAct/BioGRID) [PMID 32296183, 33545068]; TBC1D17 (IntAct/BioGRID) [PMID 28514442, 33961781]; TERF2 (BioGRID) [PMID 20811636]; TGFA (BioGRID) [PMID 33961781].
TBC1D15 interacts with THEM6 (BioGRID) [PMID 33961781]; TIPARP (BioGRID) [PMID 35439318]; TMC4 (BioGRID) [PMID 33961781]; TMED9 (BioGRID) [PMID 33961781]; TMEM126A (BioGRID) [PMID 33961781]; TNFRSF1A (IntAct/BioGRID) [PMID 28514442, 33961781]; TNFSF13B (IntAct/BioGRID) [PMID 30833792]; TOLLIP (BioGRID) [PMID 33545068]; TPTE2 (BioGRID) [PMID 28675297]; TRIM67 (BioGRID) [PMID 36215168]; UBAC2 (IntAct/BioGRID) [PMID 22119785, 28514442, 33961781]; UBC (BioGRID) [PMID 16196087, 28190767]; UBXN8 (IntAct/BioGRID) [PMID 26389662, 28514442, 33961781]; UNC93B1 (IntAct/BioGRID) [PMID 30833792]; UTP15 (IntAct/BioGRID) [PMID 28514442, 33961781]; UXS1 (IntAct/BioGRID) [PMID 28514442]; VCAM1 (IntAct) [PMID 22623428]; VIPR1 (BioGRID) [PMID 33961781]; VIPR2 (BioGRID) [PMID 33961781]; VPS26A (BioGRID) [PMID 22863883]; VTI1B (IntAct/BioGRID) [PMID 28514442, 33961781]; WWOX (BioGRID) [PMID 30619736]; XPO1 (BioGRID) [PMID 26673895].